vascular transport
Rattus norvegicus, Gene Ontology annotations

The directed movement of substances, into, out of or within a cell, either in a vascular tissue or in the vascular membrane.

Identifier: GO:0010232
Parent terms: is a vascular process in circulatory system; is a transport
Child terms with annotated genes: transport across blood-brain barrier (27)
Aspect: biological process
Evidence codes: IMP mutant phenotype

Genes annotated directly (1):
- Gja1 (gap junction protein, alpha 1): involved in, IMP PMID:16878174

Further genes annotated to more specific terms (27):
- Fabp5 (fatty acid binding protein 5)
- Ager (advanced glycosylation end product-specific receptor)
- Mfsd2a (MFSD2 lysolipid transporter A, lysophospholipid)
- Slc5a1 (solute carrier family 5 member 1)
- Cd36l1 (CD36 molecule like 1)
- Gbp6 (guanylate binding protein family member 6)
- Abcc2 (ATP binding cassette subfamily C member 2)
- Slc22a1 (solute carrier family 22 member 1)
- Lrp1 (LDL receptor related protein 1)
- Abcg3l2 (ATP-binding cassette, subfamily G (WHITE), member 3-like 2)
- Slc16a2 (solute carrier family 16 member 2)
- Slc22a2 (solute carrier family 22 member 2)
- Slc22a5 (solute carrier family 22 member 5)
- Slc27a4 (solute carrier family 27 member 4)
- Slc2a3 (solute carrier family 2 member 3)
- Slc27a1 (solute carrier family 27 member 1)
- LOC134486712 (platelet glycoprotein 4-like)
- Abcb1b (ATP-binding cassette, sub-family B member 1B)
- Abcc1 (ATP binding cassette subfamily C member 1)
- Abcg2 (ATP binding cassette subfamily G member 2)
- Flvcr2 (FLVCR choline and putative heme transporter 2)
- Cd36 (CD36 molecule)
- Abcb1a (ATP binding cassette subfamily B member 1A)
- Abcg3l4 (ATP-binding cassette, subfamily G (WHITE), member 3-like 4)
- Slc5a6 (solute carrier family 5 member 6)
- Slc1a5 (solute carrier family 1 member 5)
- Slc2a1 (solute carrier family 2 member 1)
